Gene list: PMC7579924-12920 2020 778 MOESM1 ESM.xlsx-AA-Gene 2 TEAD1
Species: Homo sapiens
Database: Enrichr library Rummagene transcription factors
Study: PMC7579924
Set type: gene sets mined from supplementary tables of open-access papers
Resource: https://rummagene.com/

Genes (15):
ADRB2, ARHGEF15, ARHGEF5, ATP6AP2, B2M, BSDC1, CDR2L, CSAD, CUEDC1, GPRASP1, LRRC42, MEOX1, MEOX2, NRG2, PLEKHA6
